Hylomyscus parvus: curated Gene Ontology annotations
Source: UniProt-GOA
Evidence codes: ISS sequence or structural similarity

mitochondrial inner membrane (cellular component, GO:0005743)
- MT-CO2 (Cytochrome c oxidase subunit 2): located in, ISS

respiratory chain complex IV (cellular component, GO:0045277)
- MT-CO2: part of, ISS

cytochrome-c oxidase activity (molecular function, GO:0004129)
- MT-CO2: enables, ISS; contributes to, ISS
